microRNA set: Pax6
Species: Mus musculus
Database: miEAA, TransmiR Transcription factors precursor

microRNAs (5):
- mmu-mir-101c
- mmu-mir-124-3
- mmu-mir-128-2
- mmu-mir-204
- mmu-mir-6955
